supraoccipital cartilage condensation
Mus musculus, Alliance of Genome Resources curated wild-type expression

Identifier: EMAPA:18341
Parent terms: is a chondrocranium cartilage condensation; part of chondrocranium
Aspect: anatomical structure

Genes expressed here (2):
- Adhfe1 (alcohol dehydrogenase, iron containing, 1): (TS23, RNA in situ) PMID:21267068
- Col2a1 (collagen, type II, alpha 1): (TS26, RNA in situ) PMID:8204907
